response to interleukin-6 (GO:0070741)
Mus musculus, miEAA, GO Annotations indirect mature

microRNAs (1):
mmu-miR-124-3p
